Gene set: superficial stratum of THyB-I
Species: Mus musculus
Database: Enrichr library Allen Brain Atlas
Set type: genes expressed above or below the brain average in a brain structure
Resource: http://www.brain-map.org/

Up-regulated or higher (301):
Abcb7, Abcc9, Abcg2, Accs, Acer3, Acoxl, Acss1, Adamts2, Adamts8, Adat2, Adi1, Adrb2, Aff4, Agrp, Aimp2, Akr1b10, Aldh1l2, Alkbh3, Alpi, Angel2, Ano1, Apoc4, Appbp2, Ar, Arg1,
Arhgap22, Arhgap36, Arl10, Arl6, Arpc1b, Arsk, Asb4, Atf3, Atg10, Atg7, Bcl3, Bcs1l, Bik, Bpifa1, Bpifa2, Bpifb1, Bsx, C10ORF10, C11ORF85, C12ORF66, C17ORF104, C19ORF43, C19ORF47, C21ORF62, C5ORF45,
C6ORF211, CALML5, Card11, Cav1, Ccn4, Ccnb1, Ccs, Cd320, Cd79a, Cdk20, Cetn3, Chad, Cinp, Clcc1, Cldn10, Cldn22, Clrn3, Col5a2, Cpa1, Crabp2, Ctsz, Cul7, Cwc15, Cwc25, Cxcl13,
Cyp1b1, CYP4F22, D2hgdh, Dcbld1, Dcxr, Ddx5, Dennd10, Dhrs7c, Dlx1, Crp, Dnajc16, Dnase2a, Dpm3, Dusp19, Eaf2, Egf, Emp3, Eng, Ephb4, Ermap, Eya4, F3, Fam53a, Fank1, Fars2,
Fastkd5, Fbln1, Fbxl4, Fcrl5, Fezf1, Fgf3, Foxj3, Foxm1, Frg1, G3bp1, Gabrq, Gba1, Ghrhr, Gna15, Gpat2, Gpc4, Gpn3, Gpr35, Gpr62, Gpx3, Grap2, Gsta3, Gstm4, Gtf2h1, Hars2,
Haus4, Haus8, Hck, Hdc, Hemgn, Hook3, Hoxd10, Hsf2, Htr6, Hyal1, Ido2, Ifit1bl2, Ifrd2, Il13ra1, Il17rb, Impg1, Insl5, Ints9, Isg15, Isl1, Isl2, Kcnv2, Kera, KIAA0895, Kif17,
Kif18a, Klkb1, Krt14, Lair1, Lamp3, Lat, Lgals2, Lmbr1l, Lmo1, Lox, Lrrc40, Lsm2, Mageb16, Magel2, Maob, Map3k8, Mapk12, Mapkap1, Marco, Mcm4, Med27, Mettl21a, Mlc1, Mgat1, Mogat2,
Mpg, Mpo, Mrpl24, Msrb2, Mtmr10, Muc13, Nadsyn1, Ncstn, Nipsnap3a, Nit2, Nkg7, Nlrx1, Nr1h3, Nudcd2, Nup42, Nupr1, Obscn, Or6s1, Ostc, P3h1, Pabpc4, Pacrgl, Pafah2, Pax9, Pcbd1,
Pcdhb14, Pdia2, Pdik1l, Pdilt, Peli2, Ggt1, Pgr, Phospho2, Pla2g4a, Plcd1, Plscr1, Pmch, Pold2, Polr2c, Pomc, Pou2af1, Prmt6, Prr5, Psmg2, Pts, Rad51ap1, Ralgps2, Rassf6, Rbm11, Rbmx2,
Recql5, Rfx1, Rhpn1, Riok1, Ripk3, Rnase10, Rnase4, Rnf135, Rnf138, Rnf139, Rnps1, Rpl12, Rsu1, Rwdd2b, Sardh, Scara5, Sectm1b, Sft2d2, Shq1, Sla2, Slamf7, Slamf9, Slc16a14, Slc17a2, Slc24a1,
Slc25a24, Slc25a32, Slc2a4, Slc4a1, Slc5a11, Slc5a2, Slc6a20b, Slc6a6, Smad2, Smc1b, Spag11b, Spata4, Spon2, Srms, Stat5b, Stk11ip, Sytl4, Tex28, Tgfbr1, Thbd, Timm50, Tmc6, Tmem161b, Tmem168, Tmem38b,
Tmem53, Tmprss11d, Tnfrsf11b, Tnk1, Trhde, Trim28, Tyk2, Ube2q2, Ubl4b, UGT2B28, Unc119, Ung, Usp16, Usp50, Vat1, Vma22, VN1R4, Vtn, Vwa1, Wdpcp, Wif1, Wnt6, Zc3h8, Zfp618, ZNF275,
Zscan10

Down-regulated or lower (300):
Rad51, Nckipsd, Rpgrip1, Pisd, Meis2, Gopc, Ticam2, Smc3, Rbm3, Tmx4, Mrfap1, C4ORF36, Pds5a, Med19, Rnf6, Gde1, Adrm1, Slc2a6, Pcgf3, Nmnat2, App, Ndrg4, Tbk1, Zswim7, Ptgfrn,
Slco2a1, Glrb, Mgst3, Klhl4, Qrsl1, Tmem25, C6ORF136, Mrpl34, fh, Ywhaz, Nrip3, Xrn2, Sugt1, Nacc2, Adgrg1, Kctd3, Akr1e1, Preb, Depdc5, Stxbp5, Pex16, St13, Scrt1, Gspt1, Cwc22,
Slc45a1, Ttll8, Rnf214, Ubl3, Rab10, C5ORF34, Ccdc124, Stmn2, St3gal3, Ppm1h, Ccdc91, Srm, Ezh2, Srpk2, Ncoa1, Dnaja2, Kansl2, Aig1, Cd207, Trim23, Timm23, Ubash3b, Hgs, Clpp, Art3,
Agtpbp1, Dhx36, Nt5m, Zfp830, Ywhah, ZNF502, Mtmr7, Ppp2r3a, Ccdc87, Rab1a, KIAA1549L, ZNF398, Ddx1, BOD1L1, Cdh20, C19ORF52, Rxylt1, KIAA1377, Plxnb3, Psmc1, Hspd1, Ugcg, Aip, Rhot1, Snap25,
Sox9, Ppm1a, Lmtk2, Ccdc92, Gpkow, Plekhm2, Sparcl1, Zfp385b, Cct5, Ahcyl1, Phldb1, Krt12, Pstpip2, Cdk16, Cox11, Plekha5, Trim37, Polb, Crisp1, Cdk8, Eef2, Vapb, Tmbim1, Rad23a, Abcc5,
C16ORF59, Atp5mg, Pdzd7, Slc71a2, Hsd17b7, Smad1, Lin52, C1ORF43, Mrps18a, Trappc8, Aplp2, Mettl3, Spsb3, Tpi1, Opcml, Prpf40b, Surf1, Epas1, Cds1, Cox6a1, Apbb3, Nfe2l1, Commd7, Ube4b, Abcg1,
Mrpl3, Tmcc1, Virma, Tulp1, Lmo4, Slc24a2, Oxr1, Pias4, Rbp2, Higd2a, Tbc1d19, D130043K22Rik, Camsap2, Paf1, Dph3, Mecr, Cct3, Mphosph8, Cadm4, Pomp, Ints11, Ndufb2, Hcn1, Atp6v1d, Gfod1,
Cacnb2, Sox8, C15ORF59, Supv3l1, Sncb, ZNF23, Mtrex, Park7, Dctn3, Pdzd2, Hnrnpr, Stam, Mrpl58, Nsmce2, Nek1, Inpp5j, Aars1, Dync1li2, Caskin1, Galnt6, Zmat3, Fbxl17, Ankrd52, Trappc3, Ufm1,
Ppp5c, Nup188, Bap1, Pdpk1, Atp5mc3, Slc5a1, Myo18a, Rnf103, Atp5mk, Vps36, Ppp1r1b, Pygo1, Tpr, Relch, Nup85, Purb, Ranbp1, Tk2, Ift88, Dpp8, Map1lc3b, Pdhx, Coxfa4, Snapc4, Gak,
C3ORF17, Fbxo7, Prdx5, Trp53i13, Rtp1, Ttyh3, Kcnab1, ZNF597, Unc80, Ebf1, Amd1, Frmd4a, Mapk8, Tbc1d5, Sin3a, Abtb1, Fxr1, Snx19, Plpbp, Cltc, Polr3a, Wdr7, Hspa9, Mtg1, Dstyk,
Iffo1, Ubn1, Serbp1, Mthfs, Insig2, Cacng7, Scn8a, Kcnq2, Ercc1, Eif1ax, Btbd2, Ckap5, Ube4a, Timm44, Oxsr1, Pgp, Trp53inp2, Pgk1, P4hb, Lgi3, Acvrl1, Zwint, C6ORF222, Ptprb, Ywhaq,
Acsl3, Mgat3, Smchd1, Gdap2, Lgi2, Th, Tppp2, Zfp641, Tmem98, Pptc7, Dld, Asxl2, Iqcb1, Lrrfip1, Pcdha12, Lamp1, Acbd5, Snapc3, Rflnb, P2ry13, Plbd2, Kcnk9, Pak1, Copz2, Cdc16
